# cortical dysplasia-focal epilepsy syndrome

Organism: Rattus norvegicus
Source: Alliance of Genome Resources disease annotations
Evidence codes: IEA electronic annotation

A brain disease that is characterized by cortical dysplasia, focal epilepsy, macrocephaly, and diminished deep-tendon reflexes that has material basis in autosomal recessive inheritance of homozygous or compound heterozygous mutation in the contactin associated protein like 2 (CNTNAP2) gene on chromosome 7q35-q36.

Associated genes (1):
- Cntnap2 (contactin associated protein 2): implicated via orthology, IEA based on CNTNAP2 (Hsa), Cntnap2 (Mmu)

Identifier: DOID:0090130
Synonyms: CDFES; CDFE syndrome; PITT-HOPKINS-LIKE SYNDROME 1
Parent terms: is a autosomal recessive disease; is a Pitt-Hopkins syndrome
